# ZNF343 (zinc finger protein 343)

Organism: Homo sapiens
Source: ChEA3 tissue library, hematopoietic
Content: genes co-expressed with the factor in samples of this tissue

Co-expressed genes (300):
RP11-157K17.5, RP11-598G2.1, RP11-635O16.1, MTND2P14, OR4A12P, RP3-344J20.1, RBMY2HP, RPS27P12, AP000351.13, CTD-3051L14.14, TSPY12P, RP11-10F11.3, RP11-630H24.4, OR8X1P, WASF5P, RP11-44K6.5, RP11-756P10.1, BPIFA1, RP11-419L9.1, PPP2R2DP1, OR2K2, RP13-75G22.1, RP11-66C24.1, TRIM51G, ECEL1P3,
DUX4L51, PRSS41, IRX1P1, C8B, RARRES2P7, AC004837.3, OR5B19P, RP11-685B14.3, OR8B2, EDDM3A, SLC25A18P1, CTB-49A3.1, RP11-331H2.3, AC009947.5, RP11-20B24.3, UGT1A4, ANKRD20A10P, CYSTM1, SYNDIG1L, AC013470.6, OR2T10, RP11-63N3.2, AC000077.2, OR4X2, SPACA4,
KCNS2, LMOD3, KCNA4, CTB-47B8.5, AL590762.7, VIM2P, DPPA3, GAPDHP56, TMEM232, MT4, VN1R11P, CCR4, MRPS5P3, MACO1, OR2B3, PLEKHA5, OR2T12, SAMD4A, C3orf36, PBX2P1, CTD-2350C19.5, ADGRA1, SNX29P2, HMGN2P16, TERB1,
MTCO1P31, RP11-163O19.11, KCNH6, RP11-618M23.1, SLC13A4, PDCL2, CHCHD2P1, RP11-857B24.2, ZNF648, SLC52A1, ZNF774, CFAP74, NPFFR1, CR392000.1, C2orf78, RP11-313E19.1, SDS, RP11-573D15.1, AF241726.2, GAPDHP17, RP11-756P10.7, NEK2P2, PROSER3, RP11-648M2.1, RP11-307A17.2,
WNT9B, RND1, OTOP3, ONECUT3, RP1-253B10.1, AC138035.3, CNGA3, RP11-340I6.11, DRAXIN, C1DP3, OR7E2P, CYP3A43, GCNT3, TRIM13, CSN3, SCN3B, GUCY2GP, APOOP2, BPIFA2, RIMKLA, ZNF670-ZNF695, TSPAN10, CD200R1L, DENND2A, CTC-394G3.2,
OFD1P10Y, MIX23, LGI1, ZNF382, MAP1LC3C, BHMT2, XPO6P1, MAPK13, HTR3B, MYH7B, GOLGA6L22, CTD-2119L1.1, GAPDHP49, CTB-159G17.3, YWHAEP3, RPS24P8, SLC12A3, VN1R88P, SLC28A1, FAM161A, HCAR1, KCTD19, SIM2, EIF4BP5, RP5-828K20.1,
TEX9, HAMP, RP11-52B19.10, RP11-815J4.5, MGAT4D, NGRN, CDON, RP11-1079J22.1, IGKV3D-31, PLCD3, PDE4C, SCIMP, RP11-19P22.6, TMPRSS12, MTA3, NOL3, EEF1A1P19, RP11-359P18.5, RP11-411B10.8, RP11-484L7.1, GYG1P2, RPL5P34, TAS2R39, GLB1L3, IFNL2,
GTF2IP8, CDIPTOSP, MOGAT3, TAS2R60, HIF1AP1, GTF2IRD1, AC016712.1, RP11-64C12.3, OR7E41P, ELOC, RP11-718M20.5, LANCL2, EEF1A1P11, RD3, ZNF707, MARK2P11, KRABD5P1, RP11-545A16.3, CCDC27, OR2A1, RNF207, RP11-126O22.3, AC079250.1, RP11-3J11.1, MOCS3,
SLC60A2, TRIM73, PCDHGB8P, CACNB4, ZNF221, DEFB105A, AACS, PCDHA9, LEP, C1orf167, RP11-1217F2.1, MALL, POLR3DP1, SYT8, NPHP1, ARHGEF4, PIF1, ZNF385C, PGBD2, AL022397.1, CTB-162E12.1, ABCB11, ZNF257, DDX51, MEIOC,
CLDN12, DNAJA1P4, RP11-359P18.6, RP11-556I14.3, TBXA2R, XXYAC-YM21GA2.1, SNRPGP20, SIRT5, E2F3P2, FAM131A, NF1P4, CALCA, TACC2, PRAMEF20, APBA3, FUCA1P1, LINC01347, WDR31, OTOR, CHST6, ANKRD18CP, MAPT, PRELID3A, DNAH3, UGT1A1,
PLPP2, ZFP14, TTYH1, AOPEP, CATSPERG, PRSS22, AKR1B10P2, HERC2P8, RPL12P8, RP11-557F20.2, RAB36, TINAGL1, MCC, PPIAP33, CCDC30, TMEM169, MDS2, SLC44A3-AS1, FAM9C, MIR9-1HG, GLRA3, RP11-1072C15.1, SHOX, FITM2, RP11-600G3.1,
EEF1A1P13, ZIM3, CYP4F44P, GPR83, VSTM4, GIP, AC073065.3, CHCHD2P3, MOCOS, HAP1, AC025335.1, SLC25A42, SULT1C4, FGF22, PRMT8, TSLIG3C, EEF1A1P6, RPS3AP5, CTB-96E2.2, FFAR4, RAP1GDS1, AL590762.10, OR4A14P, RP11-310N16.1, HERC2P5
